Phenotype: broad frontonasal prominence
Species: Mus musculus
Database: Mouse Genome Informatics, Mammalian Phenotype annotations of single-gene genotypes
Description: increased width of the unpaired embryonic process that is formed from the tissues surrounding the forebrain vesicle and develops into the forehead and bridge of the nose/snout
Identifier: MP:0030251
Synonyms: broad forebrain process; broad forebrain prominence; broad frontonasal mass; broad frontonasal process; wide forebrain process; wide forebrain prominence
Parent terms: is a abnormal frontonasal prominence morphology

Genes whose perturbation gives this phenotype (1):
- Apaf1 (apoptotic peptidase activating factor 1): Apaf1<ytj>/Apaf1<ytj> PMID:23892366
